sdf2
Homo sapiens, Harmonizome dataset GeneRIF Biological Term Annotations

stromal cell-derived factor 2. The protein encoded by this gene is believed to be a secretory protein. It has regions of similarity to hydrophilic segments of yeast mannosyltransferases. Its expression is ubiquitous and the gene appears to be relatively conserved among mammals. Alternate splicing results in both coding and non-coding variants. A pseudogene of this gene is located on chromosome 15. [provided by RefSeq, Dec 2011] (NCBI Entrez Gene Database, 6388)

Set type: biological term
Association: gene-biological term associations from literature-supported statements describing functions of genes
Measurement: association by literature curation

Genes (3):
SFRP2, SDF2, SDF4
